Organism: Caenorhabditis elegans
Source: Gene Ontology annotations
Aspect: molecular function
Evidence codes: IBA biological aspect of ancestor

Genes annotated directly (1):
- gtf-2F1: enables, IBA

GO term: TFIIF-class transcription factor complex binding
Binding to a general RNA polymerase II transcription factor belonging to the TFIIF complex, one of the factors involved in formation of the preinitiation complex (PIC) by RNA polymerase II.
Identifier: GO:0001096
Synonyms: TFIIF-class transcription factor binding
Parent terms: is a RNA polymerase II general transcription initiation factor binding
